# TBC1D8

Organism: Homo sapiens
Source: miEAA, miRTarBase mature

microRNAs (19):
hsa-miR-7161-3p, hsa-miR-367-3p, hsa-miR-25-3p, hsa-miR-3609, hsa-miR-7849-3p, hsa-miR-548ah-5p, hsa-miR-488-3p, hsa-miR-4287, hsa-miR-92a-3p, hsa-miR-145-3p, hsa-miR-6849-5p, hsa-miR-92b-3p, hsa-miR-4685-3p, hsa-miR-3681-5p, hsa-miR-32-5p, hsa-miR-335-5p, hsa-miR-4666a-3p, hsa-miR-363-3p, hsa-miR-4635
